Gene set: Hyperammonemia
Species: Homo sapiens
Database: Harmonizome dataset DisGeNET Gene-Phenotype Associations
Description: An increased concentration of ammonia in the blood. (Human Phenotype Ontology, HP_0001987)
Link: https://www.disgenet.org/browser/0/1/0/C4082171
Set type: phenotype
Association: gene-phenotype associations curated from genetic association studies
Measurement: genetic association by data aggregation from genome-wide association and other genetic association studies

Genes (102):
- ABCB1 (ATP binding cassette subfamily B member 1)
- ABCC8 (ATP binding cassette subfamily C member 8)
- ACAD9 (acyl-CoA dehydrogenase family member 9)
- ACADL (acyl-CoA dehydrogenase long chain)
- ACADM (acyl-CoA dehydrogenase medium chain)
- ACADVL (acyl-CoA dehydrogenase very long chain)
- ACAT1 (acetyl-CoA acetyltransferase 1)
- AHSA1 (activator of HSP90 ATPase activity 1)
- AIMP2 (aminoacyl tRNA synthetase complex interacting multifunctional protein 2)
- ALB (albumin)
- AMT (aminomethyltransferase)
- ARG1 (arginase 1)
- ARG2 (arginase 2)
- ASL (argininosuccinate lyase)
- ASS1 (argininosuccinate synthase 1)
- ATP5F1D (ATP synthase F1 subunit delta)
- ATP6V0A4 (ATPase H+ transporting V0 subunit a4)
- ATPAF2 (ATP synthase mitochondrial F1 complex assembly factor 2)
- BDNF (brain derived neurotrophic factor)
- BTD (biotinidase)
- CA5A (carbonic anhydrase 5A)
- CAD (carbamoyl-phosphate synthetase 2, aspartate transcarbamylase, and dihydroorotase)
- CAT (catalase)
- CCL4 (C-C motif chemokine ligand 4)
- CPS1 (carbamoyl-phosphate synthase 1)
- CPT1A (carnitine palmitoyltransferase 1A)
- CPT2 (carnitine palmitoyltransferase 2)
- CRK (CRK proto-oncogene, adaptor protein)
- CTNNB1 (catenin beta 1)
- CYC1 (cytochrome c1)
- CYP2A6 (cytochrome P450 family 2 subfamily A member 6)
- CYP2C9 (cytochrome P450 family 2 subfamily C member 9)
- DLD (dihydrolipoamide dehydrogenase)
- GABPA (GA binding protein transcription factor subunit alpha)
- GCK (glucokinase)
- GCSH (glycine cleavage system protein H)
- GFAP (glial fibrillary acidic protein)
- GLS (glutaminase)
- GLUD1 (glutamate dehydrogenase 1)
- GLUL (glutamate-ammonia ligase)
- GOT2 (glutamic-oxaloacetic transaminase 2)
- GRAP2 (GRB2 related adaptor protein 2)
- GRIA1 (glutamate ionotropic receptor AMPA type subunit 1)
- GRIA2 (glutamate ionotropic receptor AMPA type subunit 2)
- GSK3B (glycogen synthase kinase 3 beta)
- GSR (glutathione-disulfide reductase)
- HADH (hydroxyacyl-CoA dehydrogenase)
- HADHA (hydroxyacyl-CoA dehydrogenase trifunctional multienzyme complex subunit alpha)
- HADHB (hydroxyacyl-CoA dehydrogenase trifunctional multienzyme complex subunit beta)
- HLCS (holocarboxylase synthetase)
- HMGCL (3-hydroxy-3-methylglutaryl-CoA lyase)
- HNF4A (hepatocyte nuclear factor 4 alpha)
- HSD17B10 (hydroxysteroid 17-beta dehydrogenase 10)
- IL1A (interleukin 1 alpha)
- IL1B (interleukin 1 beta)
- INSR (insulin receptor)
- IVD (isovaleryl-CoA dehydrogenase)
- MAPK1 (mitogen-activated protein kinase 1)
- MAPK14 (mitogen-activated protein kinase 14)
- MCCC1 (methylcrotonyl-CoA carboxylase subunit 1)
- MCCC2 (methylcrotonyl-CoA carboxylase subunit 2)
- MED18 (mediator complex subunit 18)
- MMAA (metabolism of cobalamin associated A)
- MMAB (metabolism of cobalamin associated B)
- MMUT (methylmalonyl-CoA mutase)
- MSTN (myostatin)
- NAGS (N-acetylglutamate synthase)
- NBAS (NBAS subunit of NRZ tethering complex)
- NDUFA6 (NADH:ubiquinone oxidoreductase subunit A6)
- NFE2L2 (NFE2 like bZIP transcription factor 2)
- NR1H4 (nuclear receptor subfamily 1 group H member 4)
- OAT (ornithine aminotransferase)
- OGDH (oxoglutarate dehydrogenase)
- OTC (ornithine transcarbamylase)
- PC (pyruvate carboxylase)
- PCCA (propionyl-CoA carboxylase subunit alpha)
- PCCB (propionyl-CoA carboxylase subunit beta)
- PCNA (proliferating cell nuclear antigen)
- POLDIP2 (DNA polymerase delta interacting protein 2)
- POLG (DNA polymerase gamma, catalytic subunit)
- PRKCQ (protein kinase C theta)
- RNF19A (ring finger protein 19A, RBR E3 ubiquitin protein ligase)
- ROS1 (ROS proto-oncogene 1, receptor tyrosine kinase)
- SERAC1 (serine active site containing 1)
- SLC22A5 (solute carrier family 22 member 5)
- SLC25A13 (solute carrier family 25 member 13)
- SLC25A15 (solute carrier family 25 member 15)
- SLC25A20 (solute carrier family 25 member 20)
- SLC6A6 (solute carrier family 6 member 6)
- SLC7A7 (solute carrier family 7 member 7)
- SLC9A1 (solute carrier family 9 member A1)
- TANGO2 (transport and golgi organization 2 homolog)
- TFEB (transcription factor EB)
- TLR5 (toll like receptor 5)
- TMEM70 (transmembrane protein 70)
- TNF (tumor necrosis factor)
- TNFRSF1A (TNF receptor superfamily member 1A)
- TNFRSF1B (TNF receptor superfamily member 1B)
- TUFM (Tu translation elongation factor, mitochondrial)
- TWNK (twinkle mtDNA helicase)
- TYMS (thymidylate synthetase)
- UQCRC2 (ubiquinol-cytochrome c reductase core protein 2)
